Organism: Rattus norvegicus
Source: miEAA, GO Annotations indirect mature

microRNAs (1):
rno-miR-195-5p

microRNA set: positive regulation of transcription from RNA polymerase II promoter involved in unfolded protein response (GO:0006990)
